Organism: Homo sapiens
Source: miEAA, GO Annotations indirect mature

microRNAs (992):
hsa-let-7a-3p hsa-let-7a-5p hsa-let-7b-3p hsa-let-7b-5p hsa-let-7c-5p hsa-let-7d-5p hsa-let-7e-5p hsa-let-7f-1-3p hsa-let-7f-2-3p hsa-let-7f-5p hsa-let-7g-5p hsa-let-7i-5p hsa-miR-1-3p hsa-miR-100-3p hsa-miR-101-3p hsa-miR-101-5p hsa-miR-103a-3p hsa-miR-105-5p hsa-miR-106a-3p hsa-miR-106a-5p hsa-miR-106b-3p hsa-miR-106b-5p hsa-miR-107 hsa-miR-10a-5p hsa-miR-10b-3p
hsa-miR-10b-5p hsa-miR-1178-3p hsa-miR-1180-3p hsa-miR-1180-5p hsa-miR-1185-1-3p hsa-miR-1185-2-3p hsa-miR-1185-5p hsa-miR-1199-5p hsa-miR-1202 hsa-miR-1207-5p hsa-miR-122-5p hsa-miR-1224-3p hsa-miR-1227-3p hsa-miR-1228-3p hsa-miR-1229-5p hsa-miR-1233-5p hsa-miR-1238-3p hsa-miR-124-3p hsa-miR-1245a hsa-miR-1249-5p hsa-miR-1250-3p hsa-miR-1251-5p hsa-miR-1255a hsa-miR-1255b-5p hsa-miR-1257
hsa-miR-125a-3p hsa-miR-125a-5p hsa-miR-125b-5p hsa-miR-126-3p hsa-miR-126-5p hsa-miR-1260b hsa-miR-1262 hsa-miR-1264 hsa-miR-1266-5p hsa-miR-1267 hsa-miR-1273h-5p hsa-miR-1275 hsa-miR-1277-3p hsa-miR-1277-5p hsa-miR-128-3p hsa-miR-1287-3p hsa-miR-1287-5p hsa-miR-1288-3p hsa-miR-129-1-3p hsa-miR-129-2-3p hsa-miR-129-5p hsa-miR-1293 hsa-miR-1301-3p hsa-miR-1304-3p hsa-miR-1305
hsa-miR-1306-5p hsa-miR-1307-3p hsa-miR-130a-3p hsa-miR-130a-5p hsa-miR-130b-3p hsa-miR-130b-5p hsa-miR-132-3p hsa-miR-1321 hsa-miR-1323 hsa-miR-133a-3p hsa-miR-133b hsa-miR-134-3p hsa-miR-1343-3p hsa-miR-1343-5p hsa-miR-135b-3p hsa-miR-138-1-3p hsa-miR-140-5p hsa-miR-141-3p hsa-miR-141-5p hsa-miR-142-5p hsa-miR-143-5p hsa-miR-144-3p hsa-miR-144-5p hsa-miR-145-5p hsa-miR-1468-3p
hsa-miR-146a-5p hsa-miR-146b-5p hsa-miR-147a hsa-miR-148a-3p hsa-miR-148b-5p hsa-miR-149-3p hsa-miR-149-5p hsa-miR-150-5p hsa-miR-151a-5p hsa-miR-151b hsa-miR-152-3p hsa-miR-153-3p hsa-miR-1539 hsa-miR-154-5p hsa-miR-155-3p hsa-miR-155-5p hsa-miR-15a-5p hsa-miR-15b-5p hsa-miR-16-5p hsa-miR-17-3p hsa-miR-17-5p hsa-miR-181a-5p hsa-miR-181b-2-3p hsa-miR-181b-5p hsa-miR-181c-5p
hsa-miR-182-5p hsa-miR-1827 hsa-miR-183-5p hsa-miR-184 hsa-miR-185-5p hsa-miR-186-3p hsa-miR-186-5p hsa-miR-187-5p hsa-miR-18a-3p hsa-miR-18a-5p hsa-miR-18b-5p hsa-miR-1909-3p hsa-miR-190a-3p hsa-miR-190a-5p hsa-miR-190b-5p hsa-miR-1910-3p hsa-miR-1911-3p hsa-miR-1914-5p hsa-miR-1915-3p hsa-miR-192-3p hsa-miR-192-5p hsa-miR-193a-3p hsa-miR-193b-3p hsa-miR-194-3p hsa-miR-194-5p
hsa-miR-195-5p hsa-miR-196a-5p hsa-miR-197-5p hsa-miR-1972 hsa-miR-199a-3p hsa-miR-199a-5p hsa-miR-199b-3p hsa-miR-199b-5p hsa-miR-19a-3p hsa-miR-19b-3p hsa-miR-200a-3p hsa-miR-200a-5p hsa-miR-200b-3p hsa-miR-200c-3p hsa-miR-200c-5p hsa-miR-202-3p hsa-miR-203a-3p hsa-miR-203b-5p hsa-miR-204-5p hsa-miR-205-3p hsa-miR-205-5p hsa-miR-20a-3p hsa-miR-20a-5p hsa-miR-20b-5p hsa-miR-21-3p
hsa-miR-21-5p hsa-miR-210-3p hsa-miR-211-5p hsa-miR-2110 hsa-miR-2113 hsa-miR-2114-3p hsa-miR-2114-5p hsa-miR-2116-3p hsa-miR-212-5p hsa-miR-214-3p hsa-miR-214-5p hsa-miR-215-5p hsa-miR-216a-3p hsa-miR-216a-5p hsa-miR-216b-3p hsa-miR-217-5p hsa-miR-218-5p hsa-miR-219b-3p hsa-miR-22-3p hsa-miR-22-5p hsa-miR-221-3p hsa-miR-222-3p hsa-miR-222-5p hsa-miR-224-5p hsa-miR-2276-3p
hsa-miR-2355-5p hsa-miR-2392 hsa-miR-23a-3p hsa-miR-23a-5p hsa-miR-23b-3p hsa-miR-23b-5p hsa-miR-24-2-5p hsa-miR-24-3p hsa-miR-2467-3p hsa-miR-25-3p hsa-miR-25-5p hsa-miR-26a-1-3p hsa-miR-26a-2-3p hsa-miR-26a-5p hsa-miR-26b-5p hsa-miR-27a-3p hsa-miR-27b-3p hsa-miR-296-5p hsa-miR-299-5p hsa-miR-29a-3p hsa-miR-29a-5p hsa-miR-29b-3p hsa-miR-29c-3p hsa-miR-300 hsa-miR-301a-3p
hsa-miR-301a-5p hsa-miR-301b-3p hsa-miR-302a-3p hsa-miR-302a-5p hsa-miR-302b-3p hsa-miR-302b-5p hsa-miR-302c-3p hsa-miR-302d-3p hsa-miR-302d-5p hsa-miR-302e hsa-miR-302f hsa-miR-3074-5p hsa-miR-30a-3p hsa-miR-30a-5p hsa-miR-30b-3p hsa-miR-30b-5p hsa-miR-30c-1-3p hsa-miR-30c-2-3p hsa-miR-30c-5p hsa-miR-30d-5p hsa-miR-30e-5p hsa-miR-31-3p hsa-miR-31-5p hsa-miR-3117-5p hsa-miR-3121-3p
hsa-miR-3121-5p hsa-miR-3122 hsa-miR-3124-3p hsa-miR-3125 hsa-miR-3129-3p hsa-miR-3129-5p hsa-miR-3132 hsa-miR-3135a hsa-miR-3135b hsa-miR-3144-3p hsa-miR-3144-5p hsa-miR-3148 hsa-miR-3150a-3p hsa-miR-3150b-3p hsa-miR-3151-5p hsa-miR-3152-3p hsa-miR-3155a hsa-miR-3155b hsa-miR-3157-3p hsa-miR-3160-3p hsa-miR-3160-5p hsa-miR-3163 hsa-miR-3165 hsa-miR-3169 hsa-miR-3173-3p
hsa-miR-3175 hsa-miR-3180-5p hsa-miR-3190-5p hsa-miR-3191-3p hsa-miR-3191-5p hsa-miR-3193 hsa-miR-3194-3p hsa-miR-3194-5p hsa-miR-3198 hsa-miR-3199 hsa-miR-32-3p hsa-miR-32-5p hsa-miR-3201 hsa-miR-320a-3p hsa-miR-323a-5p hsa-miR-324-3p hsa-miR-324-5p hsa-miR-326 hsa-miR-328-3p hsa-miR-329-5p hsa-miR-330-5p hsa-miR-335-3p hsa-miR-335-5p hsa-miR-338-3p hsa-miR-338-5p
hsa-miR-340-3p hsa-miR-342-3p hsa-miR-34a-3p hsa-miR-34a-5p hsa-miR-34c-5p hsa-miR-3529-3p hsa-miR-3529-5p hsa-miR-3605-5p hsa-miR-3606-3p hsa-miR-3609 hsa-miR-361-5p hsa-miR-3612 hsa-miR-3614-3p hsa-miR-3615 hsa-miR-3617-3p hsa-miR-3619-3p hsa-miR-362-3p hsa-miR-3620-3p hsa-miR-3622b-5p hsa-miR-363-3p hsa-miR-363-5p hsa-miR-3646 hsa-miR-3652 hsa-miR-3658 hsa-miR-365a-5p
hsa-miR-365b-5p hsa-miR-3660 hsa-miR-3661 hsa-miR-3662 hsa-miR-3664-3p hsa-miR-3665 hsa-miR-3666 hsa-miR-3667-3p hsa-miR-367-3p hsa-miR-367-5p hsa-miR-3671 hsa-miR-3672 hsa-miR-3675-3p hsa-miR-3677-5p hsa-miR-3679-5p hsa-miR-3680-3p hsa-miR-3681-3p hsa-miR-3682-5p hsa-miR-3689a-3p hsa-miR-3689b-3p hsa-miR-3689c hsa-miR-3689d hsa-miR-370-3p hsa-miR-370-5p hsa-miR-371a-5p
hsa-miR-371b-5p hsa-miR-372-3p hsa-miR-372-5p hsa-miR-373-3p hsa-miR-373-5p hsa-miR-374a-3p hsa-miR-374b-3p hsa-miR-375-3p hsa-miR-376a-5p hsa-miR-377-3p hsa-miR-377-5p hsa-miR-379-3p hsa-miR-379-5p hsa-miR-380-3p hsa-miR-381-3p hsa-miR-382-5p hsa-miR-383-3p hsa-miR-3907 hsa-miR-3913-5p hsa-miR-3915 hsa-miR-3916 hsa-miR-3925-3p hsa-miR-3926 hsa-miR-3927-3p hsa-miR-3928-3p
hsa-miR-3929 hsa-miR-3937 hsa-miR-3942-3p hsa-miR-3942-5p hsa-miR-3943 hsa-miR-3944-5p hsa-miR-3972 hsa-miR-3973 hsa-miR-409-3p hsa-miR-410-3p hsa-miR-411-3p hsa-miR-421 hsa-miR-423-5p hsa-miR-424-5p hsa-miR-425-5p hsa-miR-4252 hsa-miR-4256 hsa-miR-4257 hsa-miR-4259 hsa-miR-4260 hsa-miR-4263 hsa-miR-4267 hsa-miR-4269 hsa-miR-4271 hsa-miR-4272
hsa-miR-4275 hsa-miR-4276 hsa-miR-4277 hsa-miR-4278 hsa-miR-4279 hsa-miR-4282 hsa-miR-4284 hsa-miR-4286 hsa-miR-4287 hsa-miR-4289 hsa-miR-429 hsa-miR-4290 hsa-miR-4294 hsa-miR-4295 hsa-miR-4297 hsa-miR-4302 hsa-miR-4303 hsa-miR-4309 hsa-miR-431-5p hsa-miR-4310 hsa-miR-4320 hsa-miR-4323 hsa-miR-4325 hsa-miR-4328 hsa-miR-4330
hsa-miR-4423-5p hsa-miR-4426 hsa-miR-4428 hsa-miR-4430 hsa-miR-4432 hsa-miR-4433a-3p hsa-miR-4435 hsa-miR-4436b-5p hsa-miR-4438 hsa-miR-4446-5p hsa-miR-4447 hsa-miR-4458 hsa-miR-4460 hsa-miR-4464 hsa-miR-4472 hsa-miR-4476 hsa-miR-4477b hsa-miR-4478 hsa-miR-4483 hsa-miR-4487 hsa-miR-4493 hsa-miR-4495 hsa-miR-449a hsa-miR-449b-3p hsa-miR-449b-5p
hsa-miR-4500 hsa-miR-4505 hsa-miR-4509 hsa-miR-450a-1-3p hsa-miR-450a-2-3p hsa-miR-450a-5p hsa-miR-450b-5p hsa-miR-4510 hsa-miR-4518 hsa-miR-451b hsa-miR-452-5p hsa-miR-4524a-3p hsa-miR-4524a-5p hsa-miR-4524b-3p hsa-miR-4524b-5p hsa-miR-4525 hsa-miR-4526 hsa-miR-4528 hsa-miR-4536-5p hsa-miR-454-3p hsa-miR-454-5p hsa-miR-455-3p hsa-miR-4638-5p hsa-miR-4639-3p hsa-miR-4640-5p
hsa-miR-4643 hsa-miR-4645-5p hsa-miR-4647 hsa-miR-4648 hsa-miR-4649-3p hsa-miR-4651 hsa-miR-4652-5p hsa-miR-4653-3p hsa-miR-4654 hsa-miR-4659a-3p hsa-miR-4659b-3p hsa-miR-466 hsa-miR-4662a-5p hsa-miR-4662b hsa-miR-4665-3p hsa-miR-4665-5p hsa-miR-4666a-3p hsa-miR-4667-5p hsa-miR-4668-3p hsa-miR-4668-5p hsa-miR-4673 hsa-miR-4676-5p hsa-miR-4677-3p hsa-miR-4678 hsa-miR-4679
hsa-miR-4685-3p hsa-miR-4686 hsa-miR-4687-3p hsa-miR-4689 hsa-miR-4691-5p hsa-miR-4694-3p hsa-miR-4695-5p hsa-miR-4696 hsa-miR-4698 hsa-miR-4699-5p hsa-miR-4700-5p hsa-miR-4701-3p hsa-miR-4703-5p hsa-miR-4705 hsa-miR-4711-3p hsa-miR-4712-3p hsa-miR-4713-5p hsa-miR-4714-3p hsa-miR-4715-5p hsa-miR-4716-3p hsa-miR-4720-3p hsa-miR-4722-5p hsa-miR-4723-5p hsa-miR-4725-3p hsa-miR-4726-3p
hsa-miR-4726-5p hsa-miR-4728-5p hsa-miR-4731-3p hsa-miR-4731-5p hsa-miR-4733-3p hsa-miR-4733-5p hsa-miR-4735-5p hsa-miR-4736 hsa-miR-4738-3p hsa-miR-4739 hsa-miR-4742-3p hsa-miR-4744 hsa-miR-4747-5p hsa-miR-4748 hsa-miR-4750-3p hsa-miR-4751 hsa-miR-4753-3p hsa-miR-4755-3p hsa-miR-4755-5p hsa-miR-4756-5p hsa-miR-4757-5p hsa-miR-4763-3p hsa-miR-4766-5p hsa-miR-4768-3p hsa-miR-4768-5p
hsa-miR-4769-5p hsa-miR-4772-3p hsa-miR-4774-3p hsa-miR-4779 hsa-miR-4781-5p hsa-miR-4783-5p hsa-miR-4784 hsa-miR-4786-3p hsa-miR-4789-3p hsa-miR-4789-5p hsa-miR-4791 hsa-miR-4793-3p hsa-miR-4796-3p hsa-miR-4799-5p hsa-miR-4801 hsa-miR-4803 hsa-miR-4804-3p hsa-miR-483-3p hsa-miR-484 hsa-miR-485-5p hsa-miR-486-3p hsa-miR-486-5p hsa-miR-487a-3p hsa-miR-488-3p hsa-miR-490-5p
hsa-miR-491-5p hsa-miR-492 hsa-miR-494-3p hsa-miR-494-5p hsa-miR-496 hsa-miR-497-5p hsa-miR-498-5p hsa-miR-5003-3p hsa-miR-5006-3p hsa-miR-5006-5p hsa-miR-5007-5p hsa-miR-500a-3p hsa-miR-500a-5p hsa-miR-5010-3p hsa-miR-5010-5p hsa-miR-5011-3p hsa-miR-5011-5p hsa-miR-503-5p hsa-miR-504-3p hsa-miR-5047 hsa-miR-505-3p hsa-miR-505-5p hsa-miR-507 hsa-miR-508-3p hsa-miR-508-5p
hsa-miR-5088-3p hsa-miR-5089-5p hsa-miR-5090 hsa-miR-510-5p hsa-miR-512-3p hsa-miR-512-5p hsa-miR-513a-3p hsa-miR-513a-5p hsa-miR-513c-3p hsa-miR-515-5p hsa-miR-517a-3p hsa-miR-5187-5p hsa-miR-518c-3p hsa-miR-518c-5p hsa-miR-5190 hsa-miR-5193 hsa-miR-5195-3p hsa-miR-5196-3p hsa-miR-5196-5p hsa-miR-519a-3p hsa-miR-519b-3p hsa-miR-519c-3p hsa-miR-519d-3p hsa-miR-519e-5p hsa-miR-520a-3p
hsa-miR-520b-3p hsa-miR-520c-3p hsa-miR-520d-3p hsa-miR-520d-5p hsa-miR-520e-3p hsa-miR-520f-3p hsa-miR-520f-5p hsa-miR-520g-3p hsa-miR-520h hsa-miR-524-5p hsa-miR-526b-3p hsa-miR-526b-5p hsa-miR-532-3p hsa-miR-542-3p hsa-miR-543 hsa-miR-544a hsa-miR-545-3p hsa-miR-548a-3p hsa-miR-548a-5p hsa-miR-548ab hsa-miR-548ac hsa-miR-548ad-5p hsa-miR-548ae-3p hsa-miR-548ae-5p hsa-miR-548ah-5p
hsa-miR-548aj-3p hsa-miR-548aj-5p hsa-miR-548ak hsa-miR-548am-5p hsa-miR-548ao-5p hsa-miR-548ap-5p hsa-miR-548aq-3p hsa-miR-548aq-5p hsa-miR-548ar-3p hsa-miR-548ar-5p hsa-miR-548as-3p hsa-miR-548as-5p hsa-miR-548au-3p hsa-miR-548au-5p hsa-miR-548av-3p hsa-miR-548aw hsa-miR-548ax hsa-miR-548ay-5p hsa-miR-548az-3p hsa-miR-548az-5p hsa-miR-548b-5p hsa-miR-548bb-3p hsa-miR-548bb-5p hsa-miR-548c-3p hsa-miR-548c-5p
hsa-miR-548d-3p hsa-miR-548d-5p hsa-miR-548e-3p hsa-miR-548e-5p hsa-miR-548f-3p hsa-miR-548f-5p hsa-miR-548g-3p hsa-miR-548g-5p hsa-miR-548h-3p hsa-miR-548h-5p hsa-miR-548i hsa-miR-548j-5p hsa-miR-548m hsa-miR-548n hsa-miR-548o-3p hsa-miR-548o-5p hsa-miR-548s hsa-miR-548t-5p hsa-miR-548u hsa-miR-548v hsa-miR-548w hsa-miR-548x-3p hsa-miR-548x-5p hsa-miR-548y hsa-miR-548z
hsa-miR-551b-5p hsa-miR-552-3p hsa-miR-557 hsa-miR-5572 hsa-miR-558 hsa-miR-5581-5p hsa-miR-5582-3p hsa-miR-5582-5p hsa-miR-5583-5p hsa-miR-5584-3p hsa-miR-5584-5p hsa-miR-5585-5p hsa-miR-5586-3p hsa-miR-5587-5p hsa-miR-5588-3p hsa-miR-5589-5p hsa-miR-559 hsa-miR-564 hsa-miR-5680 hsa-miR-5681b hsa-miR-5684 hsa-miR-5691 hsa-miR-5692a hsa-miR-5693 hsa-miR-5698
hsa-miR-5700 hsa-miR-5701 hsa-miR-574-3p hsa-miR-574-5p hsa-miR-575 hsa-miR-576-5p hsa-miR-5787 hsa-miR-580-3p hsa-miR-582-3p hsa-miR-589-3p hsa-miR-591 hsa-miR-592 hsa-miR-597-5p hsa-miR-602 hsa-miR-603 hsa-miR-605-5p hsa-miR-606 hsa-miR-6068 hsa-miR-607 hsa-miR-6072 hsa-miR-6074 hsa-miR-6077 hsa-miR-608 hsa-miR-6086 hsa-miR-6089
hsa-miR-6127 hsa-miR-6129 hsa-miR-613 hsa-miR-6130 hsa-miR-6133 hsa-miR-6134 hsa-miR-615-3p hsa-miR-615-5p hsa-miR-616-3p hsa-miR-616-5p hsa-miR-619-5p hsa-miR-623 hsa-miR-625-3p hsa-miR-625-5p hsa-miR-626 hsa-miR-627-3p hsa-miR-628-5p hsa-miR-629-3p hsa-miR-630 hsa-miR-631 hsa-miR-637 hsa-miR-638 hsa-miR-642a-5p hsa-miR-642b-5p hsa-miR-645
hsa-miR-646 hsa-miR-647 hsa-miR-6499-3p hsa-miR-650 hsa-miR-6501-3p hsa-miR-6501-5p hsa-miR-6504-3p hsa-miR-6506-5p hsa-miR-6507-3p hsa-miR-6509-3p hsa-miR-6511a-5p hsa-miR-6512-3p hsa-miR-6512-5p hsa-miR-6513-3p hsa-miR-6513-5p hsa-miR-6514-3p hsa-miR-6516-5p hsa-miR-652-5p hsa-miR-653-5p hsa-miR-658 hsa-miR-660-3p hsa-miR-665 hsa-miR-670-3p hsa-miR-6715a-3p hsa-miR-6715b-3p
hsa-miR-6715b-5p hsa-miR-6718-5p hsa-miR-6719-3p hsa-miR-6720-5p hsa-miR-6721-5p hsa-miR-6722-3p hsa-miR-6730-3p hsa-miR-6731-3p hsa-miR-6731-5p hsa-miR-6732-5p hsa-miR-6734-3p hsa-miR-6736-3p hsa-miR-6736-5p hsa-miR-6741-3p hsa-miR-6741-5p hsa-miR-6742-3p hsa-miR-6742-5p hsa-miR-6744-3p hsa-miR-6744-5p hsa-miR-6745 hsa-miR-6748-5p hsa-miR-6749-3p hsa-miR-6750-3p hsa-miR-6751-3p hsa-miR-6752-5p
hsa-miR-6756-5p hsa-miR-676-5p hsa-miR-6763-5p hsa-miR-6764-3p hsa-miR-6764-5p hsa-miR-6766-5p hsa-miR-6769a-3p hsa-miR-6769a-5p hsa-miR-6769b-5p hsa-miR-6775-5p hsa-miR-6776-3p hsa-miR-6777-3p hsa-miR-6778-5p hsa-miR-6779-5p hsa-miR-6780a-3p hsa-miR-6780a-5p hsa-miR-6780b-5p hsa-miR-6783-3p hsa-miR-6783-5p hsa-miR-6784-5p hsa-miR-6785-5p hsa-miR-6788-5p hsa-miR-6792-3p hsa-miR-6794-3p hsa-miR-6794-5p
hsa-miR-6796-5p hsa-miR-6797-5p hsa-miR-6798-5p hsa-miR-6799-5p hsa-miR-6800-3p hsa-miR-6805-3p hsa-miR-6805-5p hsa-miR-6807-5p hsa-miR-6808-5p hsa-miR-6809-3p hsa-miR-6810-5p hsa-miR-6811-3p hsa-miR-6813-3p hsa-miR-6814-5p hsa-miR-6816-3p hsa-miR-6817-3p hsa-miR-6818-3p hsa-miR-6818-5p hsa-miR-6820-5p hsa-miR-6822-5p hsa-miR-6823-3p hsa-miR-6823-5p hsa-miR-6824-3p hsa-miR-6825-5p hsa-miR-6826-5p
hsa-miR-6827-3p hsa-miR-6831-5p hsa-miR-6832-3p hsa-miR-6833-3p hsa-miR-6834-3p hsa-miR-6838-5p hsa-miR-6840-3p hsa-miR-6842-3p hsa-miR-6842-5p hsa-miR-6844 hsa-miR-6847-3p hsa-miR-6847-5p hsa-miR-6849-3p hsa-miR-6851-5p hsa-miR-6852-5p hsa-miR-6857-5p hsa-miR-6858-3p hsa-miR-6858-5p hsa-miR-6859-5p hsa-miR-6864-3p hsa-miR-6867-5p hsa-miR-6869-5p hsa-miR-6870-3p hsa-miR-6870-5p hsa-miR-6871-5p
hsa-miR-6872-3p hsa-miR-6873-3p hsa-miR-6874-3p hsa-miR-6875-3p hsa-miR-6876-3p hsa-miR-6876-5p hsa-miR-6878-3p hsa-miR-6878-5p hsa-miR-6880-5p hsa-miR-6881-3p hsa-miR-6883-3p hsa-miR-6883-5p hsa-miR-6884-5p hsa-miR-6890-3p hsa-miR-6891-3p hsa-miR-6891-5p hsa-miR-6893-3p hsa-miR-6893-5p hsa-miR-6894-5p hsa-miR-6895-5p hsa-miR-7-1-3p hsa-miR-7-2-3p hsa-miR-7-5p hsa-miR-7106-5p hsa-miR-7110-3p
hsa-miR-7110-5p hsa-miR-7111-3p hsa-miR-7111-5p hsa-miR-7114-3p hsa-miR-7114-5p hsa-miR-7150 hsa-miR-7151-3p hsa-miR-7151-5p hsa-miR-7152-5p hsa-miR-7155-5p hsa-miR-7156-3p hsa-miR-7157-5p hsa-miR-7160-5p hsa-miR-7161-5p hsa-miR-718 hsa-miR-744-3p hsa-miR-744-5p hsa-miR-758-3p hsa-miR-760 hsa-miR-765 hsa-miR-766-3p hsa-miR-767-5p hsa-miR-7703 hsa-miR-7844-5p hsa-miR-7847-3p
hsa-miR-7852-3p hsa-miR-7853-5p hsa-miR-7856-5p hsa-miR-7974 hsa-miR-802 hsa-miR-8052 hsa-miR-8055 hsa-miR-8062 hsa-miR-8063 hsa-miR-8065 hsa-miR-8071 hsa-miR-8074 hsa-miR-8076 hsa-miR-8085 hsa-miR-8089 hsa-miR-8485 hsa-miR-873-5p hsa-miR-874-3p hsa-miR-876-3p hsa-miR-877-3p hsa-miR-885-5p hsa-miR-887-5p hsa-miR-888-5p hsa-miR-889-5p hsa-miR-891a-3p
hsa-miR-9-3p hsa-miR-92a-1-5p hsa-miR-92a-3p hsa-miR-92b-3p hsa-miR-93-5p hsa-miR-933 hsa-miR-936 hsa-miR-939-3p hsa-miR-939-5p hsa-miR-940 hsa-miR-942-5p hsa-miR-944 hsa-miR-95-5p hsa-miR-9500 hsa-miR-98-3p hsa-miR-98-5p hsa-miR-99a-5p

microRNA set: negative regulation of ERK1 and ERK2 cascade (GO:0070373)
